# GOCC_PRESYNAPTIC_ACTIVE_ZONE_MEMBRANE

Organism: Homo sapiens
Source: MSigDB 2026.2.Hs, GO cellular component

presynaptic active zone membrane

Members (37):
- ADRA2A (adrenoceptor alpha 2A)
- ATP2B4 (ATPase plasma membrane Ca2+ transporting 4)
- CACNA1A (calcium voltage-gated channel subunit alpha1 A)
- CACNA1D (calcium voltage-gated channel subunit alpha1 D)
- CACNA2D1 (calcium voltage-gated channel auxiliary subunit alpha2delta 1)
- CACNA2D3 (calcium voltage-gated channel auxiliary subunit alpha2delta 3)
- CDH10 (cadherin 10)
- CPLX3 (complexin 3)
- FZD3 (frizzled class receptor 3)
- GABRB1 (gamma-aminobutyric acid type A receptor subunit beta1)
- GPM6A (glycoprotein M6A)
- GRIA1 (glutamate ionotropic receptor AMPA type subunit 1)
- GRIN2D (glutamate ionotropic receptor NMDA type subunit 2D)
- HCN1 (hyperpolarization activated cyclic nucleotide gated potassium channel 1)
- ITGA3 (integrin subunit alpha 3)
- KCNJ8 (potassium inwardly rectifying channel subfamily J member 8)
- KCTD12 (potassium channel tetramerization domain containing 12)
- KCTD16 (potassium channel tetramerization domain containing 16)
- KCTD8 (potassium channel tetramerization domain containing 8)
- LPAR2 (lysophosphatidic acid receptor 2)
- LRFN3 (leucine rich repeat and fibronectin type III domain containing 3)
- NAPA (NSF attachment protein alpha)
- NECTIN1 (nectin cell adhesion molecule 1)
- NRXN1 (neurexin 1)
- NRXN2 (neurexin 2)
- NRXN3 (neurexin 3)
- NTM (neurotrimin)
- NTNG1 (netrin G1)
- NTNG2 (netrin G2)
- P2RX1 (purinergic receptor P2X 1)
- P2RY1 (purinergic receptor P2Y1)
- STX11 (syntaxin 11)
- STX19 (syntaxin 19)
- STX1A (syntaxin 1A)
- STX1B (syntaxin 1B)
- STX2 (syntaxin 2)
- SYT11 (synaptotagmin 11)

Exact source: GO:0048787
